MG-63_cell
Homo sapiens, Enrichr library Jensen TISSUES

Set type: genes or proteins expressed in a tissue or cell type
Resource: http://tissues.jensenlab.org/

Genes (30):
- MMP2 (matrix metallopeptidase 2)
- HSA-MIR-515-3P
- SPP1 (secreted phosphoprotein 1)
- IL1B (interleukin 1 beta)
- MAPK8 (mitogen-activated protein kinase 8)
- CASP3 (caspase 3)
- IBSP (integrin binding sialoprotein)
- HSA-MIR-337-3P
- PTH (parathyroid hormone)
- SP7 (Sp7 transcription factor)
- CCND1 (cyclin D1)
- SPARC (secreted protein acidic and cysteine rich)
- BGLAP (bone gamma-carboxyglutamate protein)
- ZNF683 (zinc finger protein 683)
- VTN (vitronectin)
- TNF (tumor necrosis factor)
- ANXA5 (annexin A5)
- TP53 (tumor protein p53)
- TNFRSF11B (TNF receptor superfamily member 11b)
- HSA-MIR-377-3P
- AKT1 (AKT serine/threonine kinase 1)
- BMP2 (bone morphogenetic protein 2)
- IL6 (interleukin 6)
- IGF1 (insulin like growth factor 1)
- TGFB1 (transforming growth factor beta 1)
- PARP1 (poly(ADP-ribose) polymerase 1)
- MMP9 (matrix metallopeptidase 9)
- RUNX2 (RUNX family transcription factor 2)
- TNFSF11 (TNF superfamily member 11)
- CCNB1 (cyclin B1)
